GO term: dCTP diphosphatase activity
Species: Rattus norvegicus
Database: Gene Ontology annotations
Description: Catalysis of the reaction: dCTP + H2O = dCMP + H+ + diphosphate.
Identifier: GO:0047840
Synonyms: dCTP pyrophosphatase activity
Parent terms: is a nucleoside triphosphate diphosphatase activity
Aspect: molecular function
Evidence codes: IBA biological aspect of ancestor; IEA electronic annotation; ISO sequence orthology; ISS sequence or structural similarity

Genes annotated directly (1):
- Dctpp1 (dCTP pyrophosphatase 1): enables, IEA; ISS; IBA; ISO
